Organism: Homo sapiens
Source: miEAA, miRWalk GO mature

microRNAs (62):
- hsa-let-7a-5p
- hsa-let-7b-5p
- hsa-let-7c-5p
- hsa-miR-1-3p
- hsa-miR-10a-5p
- hsa-miR-10b-5p
- hsa-miR-125a-5p
- hsa-miR-1296-5p
- hsa-miR-130b-5p
- hsa-miR-149-5p
- hsa-miR-155-5p
- hsa-miR-16-5p
- hsa-miR-17-5p
- hsa-miR-182-5p
- hsa-miR-186-5p
- hsa-miR-18a-5p
- hsa-miR-191-5p
- hsa-miR-192-5p
- hsa-miR-193b-3p
- hsa-miR-215-5p
- hsa-miR-22-3p
- hsa-miR-222-3p
- hsa-miR-23a-3p
- hsa-miR-25-3p
- hsa-miR-26b-5p
- hsa-miR-27a-3p
- hsa-miR-296-3p
- hsa-miR-29a-3p
- hsa-miR-29b-3p
- hsa-miR-30b-5p
- hsa-miR-30c-5p
- hsa-miR-30e-5p
- hsa-miR-31-5p
- hsa-miR-320a-3p
- hsa-miR-324-3p
- hsa-miR-324-5p
- hsa-miR-328-3p
- hsa-miR-330-3p
- hsa-miR-331-3p
- hsa-miR-335-5p
- hsa-miR-342-3p
- hsa-miR-34a-5p
- hsa-miR-361-5p
- hsa-miR-3622a-3p
- hsa-miR-409-3p
- hsa-miR-421
- hsa-miR-423-5p
- hsa-miR-455-3p
- hsa-miR-484
- hsa-miR-505-3p
- hsa-miR-505-5p
- hsa-miR-590-3p
- hsa-miR-615-3p
- hsa-miR-671-5p
- hsa-miR-744-5p
- hsa-miR-766-3p
- hsa-miR-769-3p
- hsa-miR-877-5p
- hsa-miR-92a-3p
- hsa-miR-92b-3p
- hsa-miR-93-5p
- hsa-miR-935

microRNA set: GO0019843 rrna binding
